abnormal antigen presentation
Mus musculus, Mouse Genome Informatics, Mammalian Phenotype annotations of single-gene genotypes

aberration in the process by which by which an antigen-presenting cell expresses antigen (peptide or lipid) on its cell surface in association with an MHC protein complex

Identifier: MP:0001835
Synonyms: antigen presentation dysfunction
Parent terms: is a abnormal immune system physiology
Child terms with annotated genes: abnormal antigen presentation via MHC class I (13); abnormal B lymphocyte antigen presentation (2); abnormal macrophage antigen presentation (8); abnormal dendritic cell antigen presentation (39); abnormal antigen presentation via MHC class II (23); abnormal follicular dendritic cell antigen presentation (3)

Genes whose perturbation gives this phenotype (14):
- Tpp2 (tripeptidyl peptidase II): Tpp2<Gt(OST432061)Lex>/Tpp2<Gt(OST432061)Lex> PMID:19841172
- Cd74 (CD74 antigen (invariant polypeptide of major histocompatibility complex, class II antigen-associated)): Cd74<tm1Doi>/Cd74<tm1Doi> PMID:7679955; Cd74<tm1Liz>/Cd74<tm1Liz> PMID:11602620; Cd74<tm1Liz>/Cd74<tm1Liz> PMID:11937578
- Erap1 (endoplasmic reticulum aminopeptidase 1): Erap1<tm1Luc>/Erap1<tm1Luc> PMID:16505142; Erap1<tm1Luc>/Erap1<+> PMID:16505142; Erap1<tm1.1Gnie>/Erap1<tm1.1Gnie> PMID:17277129
- Tap1 (transporter 1, ATP-binding cassette, sub-family B (MDR/TAP)): Tap1<tm1Arp>/Tap1<tm1Arp> PMID:16505142
- Ctsd (cathepsin D): Ctsd<tm1Cptr>/Ctsd<tm1Cptr> PMID:9539769
- H2-DMa (histocompatibility 2, class II, locus DMa): H2-DMa<tm1Lkrl>/H2-DMa<tm1Lkrl> PMID:8638109; H2-DMa<tm1Luc>/H2-DMa<tm1Luc> PMID:11602620; H2-DMa<tm1Luc>/H2-DMa<tm1Luc> PMID:11937578
- Relb (Relb proto-oncogene, NFKB subunit): Relb<Tg(H2-K1/GH1)106Bri>/Relb<Tg(H2-K1/GH1)106Bri> PMID:7845467
- Cd1d1 (CD1d1 antigen): Cd1d1<tm2Aben>/Cd1d1<tm2Aben> PMID:11731798
- Clec4d (C-type lectin domain family 4, member d): Clec4d<tm1.1Shoy>/Clec4d<tm1.1Shoy> PMID:23602766
- Ighm (immunoglobulin heavy constant mu): Ighm<tm1Cgn>/Ighm<tm1Cgn> PMID:10843660
- Xcr1 (chemokine (C motif) receptor 1): Xcr1<tm2(HBEGF/Venus)Ksho>/Xcr1<+> PMID:23670193
- Il13 (interleukin 13): Il13<tm2Anjm>/Il13<tm2Anjm> PMID:18250480
- Cd40lg (CD40 ligand): Cd40lg<tm1Imx>/Y PMID:7964465
- Fcer1g (Fc receptor, IgE, high affinity I, gamma polypeptide): Fcer1g<tm1Tks>/Fcer1g<tm1Tks> PMID:10843660

Further genes annotated to more specific terms (57):
- Ciita (class II transactivator)
- Ifih1 (interferon induced with helicase C domain 1)
- H2-Ab1 (histocompatibility 2, class II antigen A, beta 1)
- Syk (spleen tyrosine kinase)
- Ifng (interferon gamma)
- Skap2 (src family associated phosphoprotein 2)
- Pdcd1lg2 (programmed cell death 1 ligand 2)
- Tnfrsf11b (tumor necrosis factor receptor superfamily, member 11b (osteoprotegerin))
- Il6st (interleukin 6 signal transducer)
- Lilrb4a (leukocyte immunoglobulin-like receptor, subfamily B, member 4A)
- Tlr4 (toll-like receptor 4)
- Flt3 (FMS-like tyrosine kinase 3)
- Clec1a (C-type lectin domain family 1, member a)
- Batf3 (basic leucine zipper transcription factor, ATF-like 3)
- Flt3l (FMS-like tyrosine kinase 3 ligand)
- H2-Aa (histocompatibility 2, class II antigen A, alpha)
- Cd68 (CD68 antigen)
- Psme2 (proteasome (prosome, macropain) activator subunit 2 (PA28 beta))
- Ctss (cathepsin S)
- Fcamr (Fc receptor, IgA, IgM, high affinity)
- Psmb8 (proteasome (prosome, macropain) subunit, beta type 8 (large multifunctional peptidase 7))
- Tnfsf4 (tumor necrosis factor (ligand) superfamily, member 4)
- H2-Oa (histocompatibility 2, O region alpha locus)
- Tirap (toll-interleukin 1 receptor (TIR) domain-containing adaptor protein)
- B2m (beta-2 microglobulin)
- Tap2 (transporter 2, ATP-binding cassette, sub-family B (MDR/TAP))
- Marchf1 (membrane associated ring-CH-type finger 1)
- Map3k14 (mitogen-activated protein kinase kinase kinase 14)
- Csf2 (colony stimulating factor 2 (granulocyte-macrophage))
- Fcgr3 (Fc receptor, IgG, low affinity III)
- Lyn (Lyn proto-oncogene, Src family tyrosine kinase)
- Il4 (interleukin 4)
- Serpinb9 (serine (or cysteine) peptidase inhibitor, clade B, member 9)
- Fcgr1 (Fc receptor, IgG, high affinity I)
- Hsp90aa1 (heat shock protein 90, alpha (cytosolic), class A member 1)
- Tarm1 (T cell-interacting, activating receptor on myeloid cells 1)
- Stat2 (signal transducer and activator of transcription 2)
- Rag1 (recombination activating 1)
- Map3k8 (mitogen-activated protein kinase kinase kinase 8)
- Unc93b1 (unc-93 homolog B1, TLR signaling regulator)
- H2-Ob (histocompatibility 2, O region beta locus)
- Rfx5 (regulatory factor X, 5 (influences HLA class II expression))
- Stat6 (signal transducer and activator of transcription 6)
- Stat1 (signal transducer and activator of transcription 1)
- Il10 (interleukin 10)
- Clec9a (C-type lectin domain family 9, member a)
- Ctse (cathepsin E)
- Il2 (interleukin 2)
- Siglech (sialic acid binding Ig-like lectin H)
- Was (Wiskott-Aldrich syndrome)
- Sema4a (sema domain, immunoglobulin domain (Ig), transmembrane domain (TM) and short cytoplasmic domain, (semaphorin) 4A)
- Prkdc (protein kinase, DNA activated, catalytic polypeptide)
- Nup98 (nucleoporin 98)
- Tapbp (TAP binding protein)
- Rab43 (RAB43, member RAS oncogene family)
- Map4k1 (mitogen-activated protein kinase kinase kinase kinase 1)
- Ccr6 (C-C motif chemokine receptor 6)
